gamma-glutamylaminecyclotransferase activity
Bos taurus, Gene Ontology annotations

Catalysis of the reaction: epsilon-(L-gamma-glutamyl)-L-lysine = L-lysine + 5-oxo-L-proline.

Identifier: GO:0061929
Parent terms: is a amidine-lyase activity
Aspect: molecular function
Evidence codes: IEA electronic annotation; ISS sequence or structural similarity

Genes annotated directly (1):
- GGACT (gamma-glutamylamine cyclotransferase): enables, IEA; ISS
